Organism: Mus musculus
Source: DrugCentral

Targets (5):
- Drd2 (dopamine receptor D2): pIC50 7.64; gpcr
- Htr1a (5-hydroxytryptamine (serotonin) receptor 1A): pIC50 6.37; gpcr
- Htr2a (5-hydroxytryptamine (serotonin) receptor 2A): pIC50 8.82; gpcr
- Htr2b (5-hydroxytryptamine (serotonin) receptor 2B): pIC50 8.82; gpcr
- Htr2c (5-hydroxytryptamine (serotonin) receptor 2C): pIC50 8.82; gpcr

Compound: risperidone
